OSR1 (odd-skipped related transcription factor 1)
Homo sapiens, ChEA3 tissue library, retina

Content: genes co-expressed with the factor in samples of this tissue

Co-expressed genes (300):
MATN3, TNFSF12, RP11-350G24.2, RPS20P20, GP5, FAM162B, GCNT4, GPR3, MAP1LC3P, KRT83, RP11-1J11.1, RP4-663N10.2, LLNLR-304A6.2, KLHL10, RP11-325E5.4, CCDC169-SOHLH2, Z98941.1, RP13-210D15.8, RP4-775C13.1, SPDYC, RP1-241P17.7, LARP1P1, FTH1P10, DDX60, RP11-438P9.2,
SERBP1P1, AC136616.1, RP11-681N23.1, GOLGA6L17P, AC008850.3, SDR42E2, RTL9, ACTBP1, RP1-102E24.6, CTD-2561J22.1, ACTBP9, SNRPGP12, GPBAR1, SDHCP1, THUMPD3P1, TSPY5P, GAPDHP15, ABCD1P3, ANP32BP1, RP11-453N3.7, RP5-937E21.1, RP11-697E23.1, TRMT112P1, RP1-43O17.1, CALHM1,
TEX56P, UBE2V1P11, RPL3P12, RP11-435I3.1, RP11-259P15.1, NTF6G, GPR68, AP000593.6, RPL21P44, RP3-428A13.1, GAPDHP27, HSPD1P2, RP4-592A1.2, CTD-2314B22.2, OR5G1P, OR5BN2P, RPA2P2, HARBI1, POM121L8P, RP11-417L14.1, PRR9, RP1-153P14.3, HNRNPA1P65, RP11-483E23.7, KRTAP13-1,
HNRNPA1P42, PDE4DIPP1, RP11-341A22.1, OR10X1, TXNP7, IGHV1OR15-9, ARL2BPP7, OR10H1, NTF6A, MRRFP1, FKBP4P8, RP11-750I4.2, IGHD3-16, HNRNPA1P67, LINC03052, KRTAP4-5, FCER2, CHRNA9, RP11-486M3.2, TTC24, IGLV10-67, ELK1P1, OR4K5, HAUS4P1, SS18L2P2,
RP11-191A15.4, RP11-568J23.7, RP11-178C3.7, RP5-964H19.4, RPSAP62, CYP2A7P1, RAB9BP1, TRAV15, RP11-388E23.4, RP11-758I14.2, B3GNT2P1, DEFB112, HMGB3P5, RP11-557C9.3, AC013269.5, IGKJ3, RP11-95P2.4, RP11-192C21.3, OR4R2P, MTCYBP8, RP11-405F3.2, CSTP2, RPS7P12, RP11-298E10.1, GPM6BP3,
CTD-2282P23.1, IGLV2-33, OR11H2, MTND1P33, SRRM1P2, SLC20A1P1, PRKACG, RP11-340M11.1, SNRPGP6, RP11-294L11.1, CTD-2319I12.9, OR7E46P, RP11-132M7.2, CTC-457E21.5, RP11-395A23.1, HMGB3P27, OR51A2, TRBV9, FKBP4P2, RP11-558F24.2, OR4A46P, AP000361.2, OR7E5P, VN1R66P, AC106883.1,
RP11-72M10.2, TAAR9, IGHV3-63, AP000351.13, MRPL50P2, RP11-483E23.9, IGKV1D-33, TAAR2, VN1R7P, OR2Q1P, RP11-152F13.10, RP11-1036E20.7, CTD-2117L12.3, RP11-560A7.1, RP11-459O16.7, RP3-455E7.1, IGLL4P, ADAM6, DPH3P2, REXO1L8P, AC016561.1, GS1-600G8.4, OR5D14, RP1-215K18.4, IGKV1OR2-2,
MAPRE1P3, AL662852.1, AL929561.1, BX248413.1, CR388407.1, CR547123.1, CR933783.1, AC007969.4, ADAM20P3, NPM1P11, RP11-101K23.1, RP11-293B7.1, OR8H2, OR5F2P, RPEP2, RP3-455H14.1, GAPDHP53, RP11-471G13.2, ERVW-2, HNRNPA1P37, BNIP3P35, RP11-472E5.3, RP11-576N17.4, RP11-212J19.1, OR4C15,
FABP12P1, OR10J1, RP11-314A15.2, DPP3P1, MTND3P17, RP11-169K19.1, MTCO2P20, RP11-56P9.4, FRG2IP, RPL32P34, MIPEPP2, SLC9A3P2, API5P2, HDGFL1, OR5H8, SNRPGP11, RPS2P44, OR4F5, MTND6P12, MRPS15P1, IGKV1D-32, RP3-359N14.1, OR10G1P, BNIP3P41, BNIP3P32,
AC019097.7, BAK1P1, RP11-104C4.2, MTND3P5, RP5-836E8.1, AWAT1, HMGB1P21, RP11-393B14.2, RP4-633H17.2, CTD-2353N24.1, SYNE4, MTND6P5, RP13-278H16.2, CCNB1IP1P3, RP11-613F22.7, C16orf46, SPDYE7P, OR51A4, RP11-10L12.1, SOHLH1, MARK2P11, ATP6V0CP2, RP4-742C19.12, RP11-266I3.7, KLF3P2,
OR4X1, HSPE1P14, OR2S1P, HMGB3P17, RP11-32B5.2, HMGA1P6, TPSD1, RP11-343B22.2, OR10D3, RP11-955H22.2, HNRNPA1P71, RP11-216M21.4, KRTAP19-4, ASS1P12, Z95114.7, MYO5BP1, ADGRE3, RPS27P5, AC006987.6, OR5D18, RP11-416L21.1, RP3-358H7.1, OR4A41P, RP13-644M16.3, OR8U1,
OR10H5, CLDN25, RP11-149F8.4, RP11-548K12.12, OR13F1, HSD3BP1, RP5-979D14.1, AC005094.2, RP11-477J21.2, OR10P1, MTND2P14, IGLVIV-66-1, RPL31P33, RP11-88E18.1, NF1P6, VN1R4, DDX6P1, TRIM64, CEACAM21, EFCAB8, RP11-365P13.6, RP11-322L17.1, CTB-152G17.4, OR7E105P, USP24P1
